Organism: Canis lupus familiaris
Source: Gene Ontology annotations
Aspect: biological process
Evidence codes: IEA electronic annotation

Genes annotated directly (2):
- NKX2-6 (NK2 homeobox 6): involved in, IEA
- FHL2 (four and a half LIM domains 2): involved in, IEA

GO term: atrial cardiac muscle cell development
The process whose specific outcome is the progression of an atrial cardiac muscle cell over time, from its formation to the mature state. Cardiac muscle cells are striated muscle cells that are responsible for heart contraction. The atrium is the part of the heart that receives blood into the organ.
Identifier: GO:0055014
Synonyms: atrial cardiomyocyte development; atrial heart muscle development
Parent terms: is a cardiac muscle cell development; part of atrial cardiac muscle cell differentiation
